sucrose induced translational repression
Arabidopsis thaliana, Gene Ontology annotations

Any process that stops, prevents or reduces the rate of translation as a result of increase in sucrose level.

Identifier: GO:0080149
Synonyms: negative regulation of translation in response to sucrose
Parent terms: is a negative regulation of translation in response to stress
Aspect: biological process
Evidence codes: IMP mutant phenotype

Genes annotated directly (1):
- GBF6 (G-box binding factor 6): acts upstream of or within, IMP PMID:19403731
